# mitochondrial ATP transmembrane transport

Organism: Xenopus laevis
Source: Gene Ontology annotations
Aspect: biological process
Evidence codes: IEA electronic annotation; ISS sequence or structural similarity

The process in which ATP is transported across a mitochondrial membrane, into or out of the mitochondrion.

Genes annotated directly (2):
- slc25a24.L (solute carrier family 25 member 24 L homeolog): acts upstream of or within, ISS
- slc25a24.S (solute carrier family 25 member 24 S homeolog): acts upstream of or within, ISS

Genes annotated directly: acts upstream of or within, IEA (5):
- slc25a4.L (solute carrier family 25 member 4 L homeolog)
- slc25a4.S (solute carrier family 25 member 4 S homeolog)
- slc25a47.L (solute carrier family 25 member 47 L homeolog)
- slc25a5.L (solute carrier family 25 member 5 L homeolog)
- slc25a5.S (solute carrier family 25 member 5 S homeolog)

Identifier: GO:1990544
Parent terms: is a ATP transport; is a purine-containing compound transmembrane transport; is a nucleotide transmembrane transport
